Gene list: Schwalie Et al.Nature.P1 Adipose Tissue Mouse
Species: Mus musculus
Database: Enrichr library CellMarker 2024
Set type: marker genes of a cell type
Resource: http://bio-bigdata.hrbmu.edu.cn/CellMarker/

Genes (174):
Ackr2, Ackr3, Adamts16, Adgrd1, Aif1l, Aldh1a3, Anks1, Ano3, Anxa1, Anxa3, Axl, Basp1, C3, Cadm3, Calcrl, Calr, Capn5, Carhsp1, Cd248, Cd55, Clec3b, Clip1, Col14a1, Creb5, Crispld1,
Cxcl13, Dbn1, Disp1, Dmrt2, Dpp4, Dpt, Duoxa1, Edn1, Efhd1, Efna5, Ehd1, Eln, Emx2, Epdr1, Fau, Fbn1, Fgf2, Fhl1, Fn1, Fndc1, Galnt16, Gan, Gnpnat1, Gpx3, Hdac9,
Heg1, Igfbp5, Igfbp6, Il13ra1, Il18, Il1r2, Il33, Ildr2, Iqsec1, Irak4, Irf2, Islr, Islr2, Itga11, Kank1, Kcnk5, Klf3, Krt19, LGALS13, Limch1, Loxl1, Lrrn4cl, Lurap1l, Fez1, Marcks,
Metrnl, Mfap5, Mgll, Mrps12, Mustn1, Myh10, Nhsl1, Nin, Notch2, Ogn, Opcml, Osr2, Pcdh20, Pcolce2, Pcsk6, Pdpn, Pgd, Pgr, Pi16, Pla1a, Plau, Plce1, Plpp3, Poglut3, Prkca,
Procr, Prrx1, Qpct, Rab32, Rab38, Rbpj, Rhoa, Rpl13, Rpl14, Rpl18a, Rpl19, Rpl21, Rpl23, Rpl23a, Rpl30, Rpl31, Rpl32, Rpl35, Rpl36, Rpl37, Rpl37a, Rpl39, Rpl41, Rpl9, Rps10,
Rps11, Rps14, Rps15a, Rps17, Rps18, Rps19, Rps2, Rps20, Rps23, Rps24, Rps25, Rps26, Rps27, Rps28, Rps29, Rps4x, Rps7, Rps8, Rps9, S100a11, S100a13, Sbsn, Scara3, Scara5, Sdf2l1,
Sema3c, Sfrp4, Slc25a16, Slc34a2, Slco3a1, Smpd3, Sod3, Steap3, Stxbp6, Sulf1, Sytl2, Tek, Tgfbr2, Thbd, Thbs2, Tmem100, Tmem158, Tmsb4x, Trio, Ubash3a, Ugdh, Vgll3, Xpnpep2, Zyx
